ZNF843 (zinc finger protein 843)
Homo sapiens, ChEA3 tissue library, retina

Content: genes co-expressed with the factor in samples of this tissue

Co-expressed genes (300):
PIGP, KANK3, MANSC1, GYPE, PNPLA4, CPQ, LRRC37A5P, GU182353.5, GU182355.5, RP11-313I2.13, ELOCP4, TMEM167AP1, XXBAC-BPGBPG34I8.2, RASGRP3, FAM181B, HIF3A, TPK1, APOLD1, UBE2V1P4, MRPS21P2, SULT2A1, MOBP, SLC7A7, ACOT11, FAM216B,
MTCO1P51, MTND1P15, NWD1, CNKSR3, MTND5P16, MTND4P8, BCORP1, ABCC6, FBXO27, NOS3, SRD5A3, TMCO5B, BMS1P8, SPTA1, RP3-393P12.1, MRO, MAB21L4, RPS4XP5, MTND5P3, SRARP, SPATA31D2P, WDR93, RP11-167N24.3, EIF4BP4, TRPM6,
OR2T27, ZDHHC24, MTCO3P4, ADGRF2P, BMS1P17, TNIP3, MTND4P22, CYP2B7P, MTCYBP16, TCTN1, LL22NC03-23C6.15, TRIM60P5Y, RP1-34L19.1, RGMA, MTND5P35, ADCY10, IGHVII-51-2, RNASEL, SLC27A5, PRND, OFD1P12Y, NUDT16L2P, RPL7L1P10, MOSPD2, DISP1,
IL23R, IL2RG, SPATA31D4, GFI1B, MROH2B, NAV3, PGLYRP4, CNR2, GMFG, GSTA12P, SSX2, ADGRE4P, HTRA4, CYP4F8, IGHV3-16, OR4D9, MTCO3P7, RP11-638I8.1, DNAH8, H2ACP1, RBMY2OP, RP11-321E2.12, THAP12P9, PLA2G2D, SIGLECL1,
MORN3, ATP5PDP1, KRTAP3-4P, RP11-1281K21.10, WFDC12, LALBA, MTCO1P11, RP11-342M3.2, RP11-1003J3.1, CD40LG, HTN3, CCDC32, MTCO3P39, TAT, CD3G, UBTFL1, RP11-61G24.1, MTCO2P21, LMNTD1, ANKRD13C-DT, MTND1P28, NANOG, CYP4F11, RP11-5P18.3, SLC25A45,
IGHV3-37, TSPY3, XCR1, SIGLEC17P, RNASE9, ADAMTSL3, CTD-2521M24.4, UMOD, OR7E99P, TTC6, TPRXL, ZNF519P1, RP11-61D1.3, OR52J1P, KIR2DL3, MTCO2P31, MDH1B, NR5A2, MZB1, MUC17, TRBV29-1, RP11-47I22.4, AC079248.1, KRTAP19-7, MTCO3P38,
CTC-459F4.7, TRGV8, RP11-339A11.1, ARHGAP28, AL138479.3, DEFB116, ETFB, OR4N2, FMO5, GLIPR1L2, VWA7, TBC1D8B, HEMGN, AC008565.1, CHIAP2, ATAD3C, AL356289.1, RBMY2FP, RP11-286H14.1, C8orf34, GPR157, CYP2C9, MTND6P16, RP4-569D19.5, ICAM2,
AC007274.2, IGHV3-50, CTC-250P20.1, RP11-655B23.1, CD84, MTCO3P24, FAM197Y8, ANXA13, CUX2P1, CD1E, AKNAD1, OFD1P5Y, CD34, HYKK, GUCY2C, EPS15P1, ENAM, SLC19A4P, MTND1P20, OR1S2, RP11-386I23.1, WDR87, MTND4P34, ZNF774, CSN2,
RP11-639F1.3, SLC18A1, CEACAM8, CFTRP1, KATNAL2, PATE1, CYP4F10P, HLA-DQB2, ZNF19, MMP24OS, CLEC9A, KRTAP26-1, RP11-526A4.1, SKINT1L, RP11-813B8.1, MTCO3P13, FRG2FP, RP11-455G16.1, OR51G1, DDX4, AC004980.9, TCHHL1, OR2Z1, AC009091.1, MTND5P9,
SLC38A6, RP5-908D6.1, BORCS8, MCOLN2, MTND2P4, TUBAP1, HTN1, EPPIN, JAML, E2F4P1, MTATP6P4, PATE4, RP11-749H20.3, MTATP6P7, HMGB4, DECR1, SSX3, CYB5A, MTATP6P17, NADSYN1, RP4-810F7.1, OR13C7, CEACAMP3, ARHGAP15, ZNF200,
RP11-678L1.1, RP11-287F9.1, RP11-325K19.3, MTND5P27, PRAMEF22, TRPM8, FCRL2, KLHL33, TNFRSF9, TARDBPP1, OPA3, OR1L4, SLC17A4, ALG14, OR11G1P, RP11-846F4.6, CUL4AP1, MTND5P13, RP11-483E23.2, PADI6, AC026150.6, BET1, DRC5, OFCC1, SERTAD4BP,
NPAP1P6, SLFN12L, CA5A, CPM, MAB21L3, TMEM45A, OR10J9P, KCNJ5, OR5AR1, RP1-274L7.4, DPPA4, KRT76, MROH7, OR1L1, PXMP4, OR2T34, AC009237.4, KRTAP21-1, TESPA1, RPL3L, MS4A18, KIR3DX1, CSTPP1, EFCAB12, MTND6P14
